Organism: Pseudomonas aeruginosa PAO1
Source: Gene Ontology annotations
Aspect: cellular component
Evidence codes: IBA biological aspect of ancestor

Genes annotated directly (1):
- ftsZ: is active in, IBA

GO term: division septum
A cell septum which forms as part of the division site and functions in the compartmentalization of a cell into two daughter cells at division. A division septum spans a cell and does not allow exchange of organelles or cytoplasm between compartments.
Identifier: GO:0000935
Synonyms: complete septum
Parent terms: is a cell septum; part of cell division site
